# carbon fixation

Organism: Arabidopsis thaliana
Source: Gene Ontology annotations
Aspect: biological process
Evidence codes: IEA electronic annotation

A metabolic process in which carbon (usually derived from carbon dioxide) is incorporated into organic compounds (usually carbohydrates).

Genes annotated directly: involved in, IEA (9):
PPC4 PPC3 RBCS3B PPC1 RBCS1A PPC2 RBCS1B RBCS2B rbcL

Further genes annotated to more specific terms (14):
- GAPB (glyceraldehyde-3-phosphate dehydrogenase B subunit)
- AT2G45290 (Transketolase)
- GAPA (glyceraldehyde 3-phosphate dehydrogenase A subunit)
- HCEF1 (high cyclic electron flow 1)
- PRK (phosphoribulokinase)
- GAPA-2 (glyceraldehyde 3-phosphate dehydrogenase A subunit 2)
- EMB3119 (Ribose 5-phosphate isomerase, type A protein)
- TIM (triosephosphate isomerase)
- AT3G60750 (Transketolase)
- PGK1 (phosphoglycerate kinase 1)
- SBPASE (sedoheptulose-bisphosphatase)
- RPE (D-ribulose-5-phosphate-3-epimerase)
- AT1G56190 (Phosphoglycerate kinase family protein)
- CP12-2 (CP12 domain-containing protein 2)

Identifier: GO:0015977
Synonyms: autotrophic CO2 fixation; autotrophic CO2 fixation pathway; autotrophy
Parent terms: is a metabolic process
Child terms with annotated genes: reductive pentose-phosphate cycle (19)
